microRNA set: mitral valve formation (GO:0003192)
Species: Mus musculus
Database: miEAA, GO Annotations indirect mature

microRNAs (17):
mmu-miR-130a-3p, mmu-miR-139-5p, mmu-miR-146a-3p, mmu-miR-146a-5p, mmu-miR-146b-5p, mmu-miR-17-5p, mmu-miR-19a-3p, mmu-miR-19b-3p, mmu-miR-1a-3p, mmu-miR-200b-3p, mmu-miR-200c-3p, mmu-miR-20a-5p, mmu-miR-34a-3p, mmu-miR-34a-5p, mmu-miR-34c-5p, mmu-miR-380-3p, mmu-miR-92a-3p
